Organism: Homo sapiens
Source: Enrichr library DSigDB
Set type: genes related to a drug: targets, kinase assay hits, perturbation signatures and literature links
Resource: http://tanlab.ucdenver.edu/DSigDB/DSigDBv1.0/

Genes (69):
- GAA (alpha glucosidase)
- GPX1 (glutathione peroxidase 1)
- ATP8A2 (ATPase phospholipid transporting 8A2)
- COMT (catechol-O-methyltransferase)
- CYCS (cytochrome c, somatic)
- EDN1 (endothelin 1)
- ACHE (acetylcholinesterase (Yt blood group))
- TNF (tumor necrosis factor)
- CSH1 (chorionic somatomammotropin hormone 1)
- CASP3 (caspase 3)
- KDM4E (lysine demethylase 4E)
- GSTO1 (glutathione S-transferase omega 1)
- PRG4 (proteoglycan 4)
- IL27 (interleukin 27)
- BCL2 (BCL2 apoptosis regulator)
- TP53 (tumor protein p53)
- MMP9 (matrix metallopeptidase 9)
- HMOX1 (heme oxygenase 1)
- HEBP1 (heme binding protein 1)
- RHO (rhodopsin)
- ATP1B1 (ATPase Na+/K+ transporting subunit beta 1)
- PGP (phosphoglycolate phosphatase)
- PNPLA3 (patatin like domain 3, 1-acylglycerol-3-phosphate O-acyltransferase)
- PHETA1 (PH domain containing endocytic trafficking adaptor 1)
- ISYNA1 (inositol-3-phosphate synthase 1)
- F2 (coagulation factor II, thrombin)
- DDR2 (discoidin domain receptor tyrosine kinase 2)
- PTGS1 (prostaglandin-endoperoxide synthase 1)
- POLI (DNA polymerase iota)
- VEGFA (vascular endothelial growth factor A)
- SOD1 (superoxide dismutase 1)
- CDT1 (chromatin licensing and DNA replication factor 1)
- ACKR5 (atypical chemokine receptor 5)
- IL6 (interleukin 6)
- GINS1 (GINS complex subunit 1)
- MAPK3 (mitogen-activated protein kinase 3)
- RACGAP1 (Rac GTPase activating protein 1)
- EPHB2 (EPH receptor B2)
- AURKB (aurora kinase B)
- INS (insulin)
- NFKB2 (nuclear factor kappa B subunit 2)
- RNASEH2A (ribonuclease H2 subunit A)
- CSN2 (casein beta)
- MPO (myeloperoxidase)
- CYBB (cytochrome b-245 beta chain)
- ABCA1 (ATP binding cassette subfamily A member 1)
- POLD4 (DNA polymerase delta 4, accessory subunit)
- GYPE (glycophorin E (MNS blood group))
- OPTN (optineurin)
- BORA (BORA aurora kinase A activator)
- GFER (growth factor, augmenter of liver regeneration)
- TAOK1 (TAO kinase 1)
- REXO1L1P (REXO1 like 1, pseudogene)
- HBB (hemoglobin subunit beta)
- POLK (DNA polymerase kappa)
- DECR1 (2,4-dienoyl-CoA reductase 1)
- ALB (albumin)
- ROS1 (ROS proto-oncogene 1, receptor tyrosine kinase)
- SLC7A1 (solute carrier family 7 member 1)
- BBS9 (Bardet-Biedl syndrome 9)
- TYR (tyrosinase)
- EHMT2 (euchromatic histone lysine methyltransferase 2)
- MMP2 (matrix metallopeptidase 2)
- IRF6 (interferon regulatory factor 6)
- LDHA (lactate dehydrogenase A)
- ALPG (alkaline phosphatase, germ cell)
- MTOR (mechanistic target of rapamycin kinase)
- F3 (coagulation factor III, tissue factor)
- ALPL (alkaline phosphatase, biomineralization associated)

Set: (-)-Epicatechin BOSS
